Gene list: positive regulation of cell morphogenesis involved in differentiation (GO:0010770)
Species: Danio rerio
Database: FishEnrichr library GO Biological Process 2018
Set type: genes annotated to a Gene Ontology biological process

Genes (15):
alcama, chodl, plxna1a, plxna1b, plxna2, plxna3, plxna4, plxnb1a, plxnb1b, plxnb2a.1, plxnb2b, plxnb3, plxnc1, si:ch211-127b11, si:dkey-183c2
